# Tangier disease

Organism: Homo sapiens
Source: DISEASES (Jensen lab), knowledge channel; confidence from 1 to 5

A hypolipoproteinemia that is characterized by markedly reduced levels of plasma high density lipoproteins resulting in tissue accumulation of cholesterol esters and that has material basis in homozygous or compound heterozygous mutation in the ABCA1 gene on chromosome 9q31.

Genes annotated directly (1):
- ABCA1 (ATP binding cassette subfamily A member 1): confidence 5, MedlinePlus

Identifier: DOID:1388
Synonyms: A-alphalipoprotein neuropathies; A-alphalipoprotein Neuropathy; Alpha High Density Lipoprotein Deficiency Disease; analphalipoproteinemia; Analphalipoproteinemias; Cholesterol Thesaurismoses
Parent terms: is a polyneuropathy; is a Hypoalphalipoproteinemias
